# MHC class I deficiency

Organism: Xenopus tropicalis
Source: Alliance of Genome Resources disease annotations
Evidence codes: IEA electronic annotation

A severe combined immunodeficiency that is characterized by recurrent bacterial, viral, and fungal infections, especially of the lung, and sterile necrotizing granulomas of the skin, develops_from deficiency or decreased surface expression of MHC Class I, has material basis in autosomal recessive inheritance of mutation affecting MHC Class I production or expression and frequently involves TAP1 and TAP2 subunits, and is typically asymptomatic in infancy.

Associated genes (4):
- LOC116406716 (transporter 2, ATP binding cassette subfamily B member): implicated via orthology, IEA based on TAP2 (Hsa)
- tap2 (transporter 2, ATP-binding cassette, sub-family B (MDR/TAP)): implicated via orthology, IEA based on TAP2 (Hsa)
- tap1 (transporter 1, ATP-binding cassette, sub-family B (MDR/TAP)): implicated via orthology, IEA based on TAP1 (Hsa)
- tapbp (TAP binding protein (tapasin)): implicated via orthology, IEA based on TAPBP (Hsa)

Identifier: DOID:0060009
Synonyms: Bare Lymphocyte Syndrome, Type 1; Bare Lymphocyte Syndrome, Type I; BLSI; BLS, Type I; HLA class I deficiency
Parent terms: is a severe combined immunodeficiency
